Organism: Drosophila melanogaster
Source: Gene Ontology annotations
Aspect: biological process
Evidence codes: IMP mutant phenotype; TAS traceable author statement

Genes annotated directly (7):
- brat (brain tumor): involved in, IMP PMID:16564014; IMP PMID:28350987
- cas (castor): involved in, TAS PMID:12593977
- grh (grainy head): involved in, TAS PMID:12593977
- hb (hunchback): involved in, TAS PMID:12593977
- mid (midline): involved in, IMP PMID:19088087
- mira (miranda): involved in, TAS PMID:11697883
- pros (prospero): involved in, IMP PMID:28350987

GO term: ganglion mother cell fate determination
The cell fate determination process in which a cell becomes capable of differentiating autonomously into a ganglion mother cell regardless of its environment; upon determination, the cell fate cannot be reversed.
Identifier: GO:0007402
Parent terms: is a cell fate determination
